localized osteosarcoma
Xenopus laevis, Alliance of Genome Resources disease annotations

An osteosarcoma that is confined to a specific site without evidence of spread to other anatomic sites.

Identifier: DOID:3356
Synonyms: localised osteogenic sarcoma; localised osteosarcoma; localized osteogenic sarcoma
Parent terms: is a osteosarcoma
Evidence codes: IEA electronic annotation

Associated genes (2):
- ccng1.S (cyclin G1 S homeolog): implicated via orthology, IEA based on CCNG1 (Hsa)
- ccng1.L (cyclin G1 L homeolog): implicated via orthology, IEA based on CCNG1 (Hsa)
